mitochondrial ribonuclease P complex
Macaca mulatta, Gene Ontology annotations

A ribonuclease P complex located in the mitochondrion of a eukaryotic cell, where it catalyzes the 5' endonucleolytic cleavage of precursor tRNAs to yield mature tRNAs. The subunit composition of mitochondrial ribonuclease P complexes varies between species. The complex contains a single RNA molecule and a single protein molecule in yeast (PMID:12045094), but comprises three proteins and lacks an RNA component in humans.

Identifier: GO:0030678
Synonyms: mitochondrial RNase P complex
Parent terms: is a ribonuclease P complex; is a mitochondrial protein-containing complex
Aspect: cellular component
Evidence codes: IBA biological aspect of ancestor; IEA electronic annotation

Genes annotated directly (3):
- HSD17B10 (hydroxysteroid 17-beta dehydrogenase 10): part of, IEA
- PRORP (protein only RNase P catalytic subunit): part of, IBA; IEA
- TRMT10C (tRNA methyltransferase 10C, mitochondrial RNase P subunit): part of, IEA
